Set: regulation of chemotaxis (GO:0050920)
Species: Caenorhabditis elegans
Database: WormEnrichr library GO Biological Process 2018
Set type: genes annotated to a Gene Ontology biological process

Genes (30):
egl-4 mps-3 lad-2 ttx-3 ins-1 egl-30 mps-2 daf-22 che-1 pkc-1 mps-1 pde-2 sup-17 kvs-1 nep-2 hst-2 vab-1 daf-25 osm-5 snet-1 ebax-1 hsp-90 efn-4 pdk-1 mab-20
plx-2 age-1 daf-18 daf-11 odr-8
